Organism: Homo sapiens
Source: DSigDB
Evidence: PubChem bioassay activity

Targets (1):
- AHR (aryl hydrocarbon receptor): AhR Potency (uM) 22.058 uM

Compound: THIOUREA
